TGFBRAP1
Homo sapiens, miEAA, NPInter mature

microRNAs (9):
- hsa-miR-548c-3p
- hsa-miR-548i
- hsa-miR-548j-5p
- hsa-miR-548d-3p
- hsa-miR-411-3p
- hsa-miR-548w
- hsa-miR-619-3p
- hsa-miR-548h-5p
- hsa-miR-548b-3p
